Gene set: H3K36me3_CD4 Naive Primary Cells
Species: Homo sapiens
Database: Harmonizome dataset Roadmap Epigenomics Histone Modification Site Profiles
Set type: histone modification site profile
Association: gene-histone modification site profile associations by modification of histone near gene in cell or tissue
Measurement: histone DNA-binding by ChIP-seq

Genes (148):
- AGER (advanced glycosylation end-product specific receptor)
- ANKMY1 (ankyrin repeat and MYND domain containing 1)
- ANKZF1 (ankyrin repeat and zinc finger peptidyl tRNA hydrolase 1)
- ATG9A (autophagy related 9A)
- CASC3 (CASC3 exon junction complex subunit)
- CDC42SE2 (CDC42 small effector 2)
- CFLAR-AS1 (CFLAR antisense RNA 1)
- CRIPAK
- CTRL (chymotrypsin like)
- CYCSP52 (CYCS pseudogene 52)
- DGCR11 (DiGeorge syndrome critical region gene 11)
- DNAJB7 (DnaJ heat shock protein family (Hsp40) member B7)
- DNAJB9 (DnaJ heat shock protein family (Hsp40) member B9)
- DYRK1B (dual specificity tyrosine phosphorylation regulated kinase 1B)
- EBLN2 (endogenous Bornavirus like nucleoprotein 2)
- EIF1B (eukaryotic translation initiation factor 1B)
- FAM174C (family with sequence similarity 174 member C)
- FERMT3 (FERM domain containing kindlin 3)
- FLJ42393 (uncharacterized LOC401105)
- GDAP2 (ganglioside induced differentiation associated protein 2)
- GGPS1 (geranylgeranyl diphosphate synthase 1)
- GPR174 (G protein-coupled receptor 174)
- HMCES (5-hydroxymethylcytosine binding, ES cell specific)
- HNRNPA1 (heterogeneous nuclear ribonucleoprotein A1)
- HNRNPA1P10 (heterogeneous nuclear ribonucleoprotein A1 pseudogene 10)
- HSP90AB4P (heat shock protein 90 alpha family class B member 4, pseudogene)
- INE1 (inactivation escape 1)
- KCTD4 (potassium channel tetramerization domain containing 4)
- LIAS (lipoic acid synthetase)
- LOC100507346 (uncharacterized LOC100507346)
- LRRC70 (leucine rich repeat containing 70)
- MAP4K1 (mitogen-activated protein kinase kinase kinase kinase 1)
- METTL25 (methyltransferase like 25)
- MGAT5 (alpha-1,6-mannosylglycoprotein 6-beta-N-acetylglucosaminyltransferase)
- MIR1249 (microRNA 1249)
- MIR1301 (microRNA 1301)
- MIR15B (microRNA 15b)
- MIR16-2 (microRNA 16-2)
- MIR186 (microRNA 186)
- MIR302B (microRNA 302b)
- MIR302C (microRNA 302c)
- MIR30D (microRNA 30d)
- MIR3115 (microRNA 3115)
- MIR3128 (microRNA 3128)
- MIR3162 (microRNA 3162)
- MIR3714 (microRNA 3714)
- MIR4298 (microRNA 4298)
- MIR4517 (microRNA 4517)
- MIR4530 (microRNA 4530)
- MIR4632 (microRNA 4632)
- MIR4667 (microRNA 4667)
- MIR4685 (microRNA 4685)
- MIR4709 (microRNA 4709)
- MIR4721 (microRNA 4721)
- MIR4745 (microRNA 4745)
- MIR4765 (microRNA 4765)
- MIR4804 (microRNA 4804)
- MIR548C (microRNA 548c)
- MIR548Z (microRNA 548z)
- MIR593 (microRNA 593)
- MIR627 (microRNA 627)
- MIR637 (microRNA 637)
- MIR643 (microRNA 643)
- MIR877 (microRNA 877)
- MIRLET7D (microRNA let-7d)
- MRPL24 (mitochondrial ribosomal protein L24)
- MRPL43 (mitochondrial ribosomal protein L43)
- MSMP (microseminoprotein, prostate associated)
- MTA2 (metastasis associated 1 family member 2)
- NBPF10 (NBPF member 10)
- NRADDP (neurotrophin receptor associated death domain, pseudogene)
- OCLM
- OR10AD1 (olfactory receptor family 10 subfamily AD member 1)
- PECAM1 (platelet and endothelial cell adhesion molecule 1)
- PIGK (phosphatidylinositol glycan anchor biosynthesis class K)
- PIK3C2A (phosphatidylinositol-4-phosphate 3-kinase catalytic subunit type 2 alpha)
- PIK3CB (phosphatidylinositol-4,5-bisphosphate 3-kinase catalytic subunit beta)
- POLR1H (RNA polymerase I subunit H)
- PPP4C (protein phosphatase 4 catalytic subunit)
- PRMT7 (protein arginine methyltransferase 7)
- SCARNA1 (small Cajal body-specific RNA 1)
- SCARNA11 (small Cajal body-specific RNA 11)
- SCARNA5 (small Cajal body-specific RNA 5)
- SDHD (succinate dehydrogenase complex subunit D)
- SHARPIN (SHANK associated RH domain interactor)
- SLC7A6OS (solute carrier family 7 member 6 opposite strand)
- SLFN12L (schlafen family member 12 like)
- SNORA31 (small nucleolar RNA, H/ACA box 31)
- SNORA32 (small nucleolar RNA, H/ACA box 32)
- SNORA41 (small nucleolar RNA, H/ACA box 41)
- SNORA53 (small nucleolar RNA, H/ACA box 53)
- SNORA55 (small nucleolar RNA, H/ACA box 55)
- SNORA58 (small nucleolar RNA, H/ACA box 58)
- SNORA5A (small nucleolar RNA, H/ACA box 5A)
- SNORA5C (small nucleolar RNA, H/ACA box 5C)
- SNORA61 (small nucleolar RNA, H/ACA box 61)
- SNORA62 (small nucleolar RNA, H/ACA box 62)
- SNORA64 (small nucleolar RNA, H/ACA box 64)
- SNORA68 (small nucleolar RNA, H/ACA box 68)
- SNORA69 (small nucleolar RNA, H/ACA box 69)
- SNORA70 (small nucleolar RNA, H/ACA box 70)
- SNORA70B (small nucleolar RNA, H/ACA box 70B)
- SNORA72 (small nucleolar RNA, H/ACA box 72)
- SNORA74B (small nucleolar RNA, H/ACA box 74B)
- SNORA8 (small nucleolar RNA, H/ACA box 8)
- SNORD105B (small nucleolar RNA, C/D box 105B)
- SNORD116-17 (small nucleolar RNA, C/D box 116-17)
- SNORD116-19 (small nucleolar RNA, C/D box 116-19)
- SNORD11B (small nucleolar RNA, C/D box 11B)
- SNORD124 (small nucleolar RNA, C/D box 124)
- SNORD15B (small nucleolar RNA, C/D box 15B)
- SNORD18B (small nucleolar RNA, C/D box 18B)
- SNORD22 (small nucleolar RNA, C/D box 22)
- SNORD29 (small nucleolar RNA, C/D box 29)
- SNORD30 (small nucleolar RNA, C/D box 30)
- SNORD31 (small nucleolar RNA, C/D box 31)
- SNORD38B (small nucleolar RNA, C/D box 38B)
- SNORD42A (small nucleolar RNA, C/D box 42A)
- SNORD4A (small nucleolar RNA, C/D box 4A)
- SNORD51 (small nucleolar RNA, C/D box 51)
- SNORD56 (small nucleolar RNA, C/D box 56)
- SNORD6 (small nucleolar RNA, C/D box 6)
- SNORD66 (small nucleolar RNA, C/D box 66)
- SNORD69 (small nucleolar RNA, C/D box 69)
- SNORD83A (small nucleolar RNA, C/D box 83A)
- SNORD86 (small nucleolar RNA, C/D box 86)
- SNORD87 (small nucleolar RNA, C/D box 87)
- SNORD88A (small nucleolar RNA, C/D box 88A)
- SNORD88B (small nucleolar RNA, C/D box 88B)
- SNORD97 (small nucleolar RNA, C/D box 97)
- SPHAR
- STOML2 (stomatin like 2)
- TAF7 (TATA-box binding protein associated factor 7)
- THAP5 (THAP domain containing 5)
- TIMM8B (translocase of inner mitochondrial membrane 8 homolog B)
- TMEM35B (transmembrane protein 35B)
- TRMT2A (tRNA methyltransferase 2A)
- TSPAN31 (tetraspanin 31)
- TWNK (twinkle mtDNA helicase)
- USPL1 (ubiquitin specific peptidase like 1)
- WDR3 (WD repeat domain 3)
- WTAP (WT1 associated protein)
- ZC3H12A (zinc finger CCCH-type containing 12A)
- ZMAT2 (zinc finger matrin-type 2)
- ZNF189 (zinc finger protein 189)
- ZNF569 (zinc finger protein 569)
- ZNHIT2 (zinc finger HIT-type containing 2)
- ZSCAN16 (zinc finger and SCAN domain containing 16)
